Organism: Mus musculus
Source: miEAA, GO Annotations indirect mature

microRNAs (20):
- mmu-miR-125a-3p
- mmu-miR-1894-5p
- mmu-miR-3072-3p
- mmu-miR-30e-5p
- mmu-miR-329-3p
- mmu-miR-335-3p
- mmu-miR-340-5p
- mmu-miR-342-3p
- mmu-miR-362-3p
- mmu-miR-377-3p
- mmu-miR-466f-3p
- mmu-miR-466i-3p
- mmu-miR-466m-3p
- mmu-miR-466o-3p
- mmu-miR-669a-3-3p
- mmu-miR-669a-3p
- mmu-miR-669o-3p
- mmu-miR-692
- mmu-miR-7a-5p
- mmu-miR-7b-5p

microRNA set: negative regulation of glucocorticoid secretion (GO:2000850)
